microRNA set: peroxiredoxin activity
Species: Homo sapiens
Database: miEAA, miRPathDB GO Molecular function mature

microRNAs (2):
hsa-miR-205-5p, hsa-miR-6806-5p
